Protein Synthesis: Arginine
Rattus norvegicus, SMPDB, Enrichment Map gene sets

Identifier: SMP0111853
Note: members projected from human orthologs

Genes (61):
- Rps21 (ribosomal protein S21)
- Rpl18a (ribosomal protein L18A)
- Rpl8l1 (ribosomal protein L8 like 1)
- Rps8 (ribosomal protein S8)
- Rpl30 (ribosomal protein L30)
- Rpl10 (ribosomal protein L10)
- Rpl26 (ribosomal protein L26)
- Rpl14 (ribosomal protein L14)
- Rpl27a (ribosomal protein L27A)
- Rpl35 (ribosomal protein L35)
- Rpl35a (ribosomal protein L35A)
- Rpl39 (ribosomal protein L39)
- Rpl4 (ribosomal protein L4)
- Rpl37 (ribosomal protein L37)
- Rpl27 (ribosomal protein L27)
- Rps14 (ribosomal protein S14)
- Rps19 (ribosomal protein S19)
- Rps29 (ribosomal protein S29)
- Rack1 (receptor for activated C kinase 1)
- Rps16l1 (ribosomal protein S16 like 1)
- Rpl13a (ribosomal protein L13A)
- Rpl19 (ribosomal protein L19)
- Rps3 (ribosomal protein S3)
- Rps11 (ribosomal protein S11)
- Rps25 (ribosomal protein s25)
- Rpl23a (ribosomal protein L23A)
- Rps17l2 (ribosomal protein S17 like 2)
- Rps27 (ribosomal protein S27)
- Rps12 (ribosomal protein S12)
- Rps7 (ribosomal protein S7)
- Rplp0 (ribosomal protein lateral stalk subunit P0)
- Rars1 (arginyl-tRNA synthetase 1)
- Rps26 (ribosomal protein S26)
- Rpl15 (ribosomal protein L15)
- Rps5 (ribosomal protein S5)
- Uba52 (ubiquitin A-52 residue ribosomal protein fusion product 1)
- Rpl22 (ribosomal protein L22)
- Rpl34 (ribosomal protein L34)
- Rps23 (ribosomal protein S23)
- Rpl3 (ribosomal protein L3)
- Fau (FAU ubiquitin like and ribosomal protein S30 fusion)
- Rps3a (ribosomal protein S3a)
- Rpl11 (ribosomal protein L11)
- Rpl13 (ribosomal protein L13)
- Rpsa (ribosomal protein SA)
- Rplp2 (ribosomal protein lateral stalk subunit P2)
- Rps20l2 (ribosomal protein S20 like 2)
- Rpl23 (ribosomal protein L23)
- Rpl24 (ribosomal protein L24)
- Rpl31 (ribosomal protein L31)
- Rps15a (ribosomal protein S15a)
- Rpl7 (ribosomal protein L7)
- Rpl32 (ribosomal protein L32)
- Rps6 (ribosomal protein S6)
- Rpl18 (ribosomal protein L18)
- Rps10 (ribosomal protein S10)
- LOC100360522 (ribosomal protein P1-like)
- Rpl17 (ribosomal protein L17)
- Rps2 (ribosomal protein S2)
- Rpl28 (ribosomal protein L28)
- Rps18l1 (ribosomal protein S18-like 1)
